# PMC8102197-41375 2021 1146 MOESM2 ESM.xlsx-genelists-MOLM13 ChIP DOT1L VTP Dn 150 Krivstov Et Al

Organism: Homo sapiens
Source: Enrichr library Rummagene signatures
Set type: gene sets mined from supplementary tables of open-access papers
Resource: https://rummagene.com/

Labelled down (147):
- ACP4 (acid phosphatase 4)
- ADAM10 (ADAM metallopeptidase domain 10)
- ADGRL3 (adhesion G protein-coupled receptor L3)
- AGO3 (argonaute RISC catalytic component 3)
- AKT3 (AKT serine/threonine kinase 3)
- ANO6 (anoctamin 6)
- ANTKMT (adenine nucleotide translocase lysine methyltransferase)
- ARHGAP11A (Rho GTPase activating protein 11A)
- ARID1B (AT-rich interaction domain 1B)
- ARID2 (AT-rich interaction domain 2)
- ASF1A (anti-silencing function 1A histone chaperone)
- AVPR2 (arginine vasopressin receptor 2)
- BAG2 (BAG cochaperone 2)
- BAZ2B (bromodomain adjacent to zinc finger domain 2B)
- BCL2 (BCL2 apoptosis regulator)
- BMI1 (BMI1 proto-oncogene, polycomb ring finger)
- CBX8 (chromobox 8)
- CDK13 (cyclin dependent kinase 13)
- CDK6 (cyclin dependent kinase 6)
- CDKN2C (cyclin dependent kinase inhibitor 2C)
- CEPT1 (choline/ethanolamine phosphotransferase 1)
- CHRFAM7A (CHRNA7 (exons 5-10) and FAM7A (exons A-E) fusion)
- CHRNA7 (cholinergic receptor nicotinic alpha 7 subunit)
- CNOT6L (CCR4-NOT transcription complex subunit 6 like)
- CNST (consortin, connexin sorting protein)
- COMMD3-BMI1 (COMMD3-BMI1 readthrough)
- CPEB2 (cytoplasmic polyadenylation element binding protein 2)
- CRADD (CARD and death domain containing adaptor protein)
- DACH1 (dachshund family transcription factor 1)
- DDIT4 (DNA damage inducible transcript 4)
- DLX5 (distal-less homeobox 5)
- DLX6 (distal-less homeobox 6)
- DNAAF2 (dynein axonemal assembly factor 2)
- DNAJC1 (DnaJ heat shock protein family (Hsp40) member C1)
- DOCK8 (dedicator of cytokinesis 8)
- DYNLT2 (dynein light chain Tctex-type 2)
- EFNA5 (ephrin A5)
- EGLN1 (egl-9 family hypoxia inducible factor 1)
- EIF4E3 (eukaryotic translation initiation factor 4E family member 3)
- ELF1 (E74 like ETS transcription factor 1)
- EMB (embigin)
- FAF1 (Fas associated factor 1)
- FBXL17 (F-box and leucine rich repeat protein 17)
- FLT3 (fms related receptor tyrosine kinase 3)
- FNIP1 (folliculin interacting protein 1)
- FOXD1 (forkhead box D1)
- FOXD4 (forkhead box D4)
- FOXD4L1 (forkhead box D4 like 1)
- FOXD4L3 (forkhead box D4 like 3)
- FOXD4L4 (forkhead box D4 like 4)
- FOXD4L5 (forkhead box D4 like 5)
- FOXD4L6 (forkhead box D4 like 6)
- FOXP1 (forkhead box P1)
- FOXP2 (forkhead box P2)
- FSTL3 (follistatin like 3)
- GAB2 (GRB2 associated binding protein 2)
- GAB4 (GRB2 associated binding protein family member 4)
- GNAQ (G protein subunit alpha q)
- GPR27 (G protein-coupled receptor 27)
- GTF3C2 (general transcription factor IIIC subunit 2)
- HAGHL (hydroxyacylglutathione hydrolase like)
- HECTD1 (HECT domain E3 ubiquitin protein ligase 1)
- HMGA2 (high mobility group AT-hook 2)
- HOXA3 (homeobox A3)
- HOXA6 (homeobox A6)
- HOXA7 (homeobox A7)
- IARS1 (isoleucyl-tRNA synthetase 1)
- IGF2BP2 (insulin like growth factor 2 mRNA binding protein 2)
- IGF2BP3 (insulin like growth factor 2 mRNA binding protein 3)
- JMJD1C (jumonji domain containing 1C)
- KANSL1L (KAT8 regulatory NSL complex subunit 1 like)
- KAT6A (lysine acetyltransferase 6A)
- KCMF1 (potassium channel modulatory factor 1)
- KCNN2 (potassium calcium-activated channel subfamily N member 2)
- L1CAM (L1 cell adhesion molecule)
- LRRC14 (leucine rich repeat containing 14)
- LRRC24 (leucine rich repeat containing 24)
- MEIS1 (Meis homeobox 1)
- MEIS2 (Meis homeobox 2)
- MIER1 (MIER1 transcriptional regulator)
- MLLT10 (MLLT10 histone lysine methyltransferase DOT1L cofactor)
- MRPL1 (mitochondrial ribosomal protein L1)
- MXRA8 (matrix remodeling associated 8)
- NCAM1 (neural cell adhesion molecule 1)
- NCAM2 (neural cell adhesion molecule 2)
- NIPBL (NIPBL cohesin loading factor)
- NR2F1 (nuclear receptor subfamily 2 group F member 1)
- NRIP1 (nuclear receptor interacting protein 1)
- PARP8 (poly(ADP-ribose) polymerase family member 8)
- PBX3 (PBX homeobox 3)
- PHF10 (PHD finger protein 10)
- PHIP (PHIP subunit of CUL4-Ring ligase complex)
- PROK2 (prokineticin 2)
- PSAT1 (phosphoserine aminotransferase 1)
- PSMC2 (proteasome 26S subunit, ATPase 2)
- PYGL (glycogen phosphorylase L)
- RC3H2 (ring finger and CCCH-type domains 2)
- RECQL4 (RecQ like helicase 4)
- REEP3 (receptor accessory protein 3)
- RNF220 (ring finger protein 220)
- RREB1 (ras responsive element binding protein 1)
- RSRC1 (arginine and serine rich coiled-coil 1)
- SAMD11 (sterile alpha motif domain containing 11)
- SATB1 (SATB homeobox 1)
- SATB2 (SATB homeobox 2)
- SCAF11 (SR-related CTD associated factor 11)
- SENP6 (SUMO specific peptidase 6)
- SHMT2 (serine hydroxymethyltransferase 2)
- SHOX2 (SHOX homeobox 2)
- SKIDA1 (SKI/DACH domain containing 1)
- SLC33A2 (solute carrier family 33 member 2)
- SLC7A5 (solute carrier family 7 member 5)
- SOBP (sine oculis binding protein homolog)
- SOCS2 (suppressor of cytokine signaling 2)
- SP9 (Sp9 transcription factor)
- SPATC1L (spermatogenesis and centriole associated 1 like)
- SPRTN (SprT-like N-terminal domain)
- STXBP5 (syntaxin binding protein 5)
- SYDE2 (synapse defective Rho GTPase homolog 2)
- SYNPO2 (synaptopodin 2)
- TAPT1 (transmembrane anterior posterior transformation 1)
- TARS3 (threonyl-tRNA synthetase 3)
- TAX1BP1 (Tax1 binding protein 1)
- TBC1D5 (TBC1 domain family member 5)
- TCF12 (transcription factor 12)
- THSD7A (thrombospondin type 1 domain containing 7A)
- TLE4 (TLE family member 4, transcriptional corepressor)
- TNPO1 (transportin 1)
- TRAF7 (TNF receptor associated factor 7)
- TSPAN3 (tetraspanin 3)
- USP31 (ubiquitin specific peptidase 31)
- VPS54 (VPS54 subunit of GARP complex)
- WDR27 (WD repeat domain 27)
- WNK1 (WNK lysine deficient protein kinase 1)
- XBP1 (X-box binding protein 1)
- ZBTB33 (zinc finger and BTB domain containing 33)
- ZBTB6 (zinc finger and BTB domain containing 6)
- ZNF280D (zinc finger protein 280D)
- ZNF341 (zinc finger protein 341)
- ZNF516 (zinc finger protein 516)
- ZNF521 (zinc finger protein 521)
- ZNG1A (Zn regulated GTPase metalloprotein activator 1A)
- ZNG1B (Zn regulated GTPase metalloprotein activator 1B)
- ZNG1C (Zn regulated GTPase metalloprotein activator 1C)
- ZNG1E (Zn regulated GTPase metalloprotein activator 1E)
- ZNG1F (Zn regulated GTPase metalloprotein activator 1F)
- ZNRF2 (zinc and ring finger 2)

Study: PMC8102197
